# antennal lobe glomerulus VA1d

Organism: Drosophila melanogaster
Source: Alliance of Genome Resources curated wild-type expression

VA1 glomerulus dorsal to VA1v and ventral to DA1.

Genes expressed here (4):
- Ten-m (Tenascin major): (adult stage, in situ reporter) PMID:22425994; (pharate adult stage P8, immunohistochemistry) PMID:22425994
- Or88a (Odorant receptor 88a): (adult stage, in situ reporter) PMID:16139208; (adult stage, in situ reporter) PMID:16571743; 16 more
- Toll-6 (Toll-6): (pharate adult stage P8, immunohistochemistry) PMID:25741726; (pharate adult stage P8, in situ reporter) PMID:25741726
- Toll-7 (Toll-7): (pharate adult stage P11, immunohistochemistry) PMID:25741726; (pharate adult stage P15, immunohistochemistry) PMID:25741726; 13 more

Identifier: FBbt:00007101
Synonyms: antennal lobe glomerulus VA1 dorsal compartment; VA1d
Parent terms: is a antennal lobe glomerulus VA1; is a adult olfactory antennal lobe glomerulus
